cellular response to interleukin-8
Mus musculus, Gene Ontology annotations

Any process that results in a change in state or activity of a cell (in terms of movement, secretion, enzyme production, gene expression, etc.) as a result of an interleukin-8 stimulus.

Identifier: GO:0098759
Synonyms: cellular response to IL-8
Parent terms: is a cellular response to cytokine stimulus; is a response to interleukin-8
Child terms with annotated genes: interleukin-8-mediated signaling pathway (5)
Aspect: biological process
Evidence codes: IEA electronic annotation; ISO sequence orthology; ISS sequence or structural similarity

Genes annotated directly (1):
- Egr1 (early growth response 1): involved in, ISS; IEA; ISO

Further genes annotated to more specific terms (5):
- Cxcr1 (C-X-C motif chemokine receptor 1)
- Pik3ca (phosphatidylinositol-4,5-bisphosphate 3-kinase catalytic subunit alpha)
- Cxcr2 (C-X-C motif chemokine receptor 2)
- Raf1 (Raf1 proto-oncogene, serine/threonine kinase)
- Gnai1 (G protein subunit alpha i1)
